Organism: Homo sapiens
Source: KEA3, BioGRID 2021 library
Content: binding partners from BioGRID

Interacting proteins (3):
- HSPB1 (heat shock protein family B (small) member 1)
- MAP3K1 (mitogen-activated protein kinase kinase kinase 1)
- USP15 (ubiquitin specific peptidase 15)

Kinase: NEK10 (NIMA related kinase 10)
